GO term: Wnt receptor activity
Species: Caenorhabditis elegans
Database: Gene Ontology annotations
Description: Combining with a Wnt protein and transmitting the signal across the plasma membrane to initiate a change in cell activity.
Identifier: GO:0042813
Synonyms: Wnt-activated receptor activity
Parent terms: is a transmembrane signaling receptor activity
Aspect: molecular function
Evidence codes: IBA biological aspect of ancestor; ISS sequence or structural similarity

Genes annotated directly (3):
- mom-5 (Protein mom-5): enables, IBA; ISS PMID:9288750
- mig-1 (Frizzled-4): enables, IBA
- cfz-2 (Frizzled-2): enables, IBA
